Organism: Candida albicans SC5314
Source: Gene Ontology annotations
Aspect: biological process
Evidence codes: IBA biological aspect of ancestor

Genes annotated directly (1):
- XUT1 (Xut1p): involved in, IBA

GO term: xanthine transport
The directed movement of xanthine into, out of or within a cell, or between cells, by means of some agent such as a transporter or pore. Xanthine (2,6-dihydroxypurine) is a purine formed in the metabolic breakdown of guanine, but is not present in nucleic acids.
Identifier: GO:0042906
Synonyms: xanthine transmembrane transport
Parent terms: is a purine nucleobase transport
